Organism: Homo sapiens
Source: MSigDB 2026.2.Hs, GO molecular function

Members (22):
- HDAC1 (histone deacetylase 1)
- HDAC10 (histone deacetylase 10)
- HDAC11 (histone deacetylase 11)
- HDAC2 (histone deacetylase 2)
- HDAC3 (histone deacetylase 3)
- HDAC4 (histone deacetylase 4)
- HDAC5 (histone deacetylase 5)
- HDAC6 (histone deacetylase 6)
- HDAC7 (histone deacetylase 7)
- HDAC8 (histone deacetylase 8)
- HDAC9 (histone deacetylase 9)
- MIER1 (MIER1 transcriptional regulator)
- MIER2 (MIER family member 2)
- MTA2 (metastasis associated 1 family member 2)
- SIRT1 (sirtuin 1)
- SIRT2 (sirtuin 2)
- SIRT3 (sirtuin 3)
- SIRT4 (sirtuin 4)
- SIRT5 (sirtuin 5)
- SIRT6 (sirtuin 6)
- SIRT7 (sirtuin 7)
- SUDS3 (SIN3A corepressor complex component SDS3)

Set: GOMF_PROTEIN_LYSINE_DEACETYLASE_ACTIVITY
protein lysine deacetylase activity
Exact source: GO:0033558
